Organism: Homo sapiens
Source: miEAA, miRPathDB GO Biological process mature

microRNAs (7):
- hsa-miR-139-5p
- hsa-miR-155-5p
- hsa-miR-19a-3p
- hsa-miR-19b-3p
- hsa-miR-200c-3p
- hsa-miR-203a-3p
- hsa-miR-429

microRNA set: Rap protein signal transduction
